Organism: Homo sapiens
Source: DSigDB
Evidence: PubChem bioassay activity

Targets (7):
- AHR (aryl hydrocarbon receptor): AhR Potency (uM) 0.0432771 uM; AhR Potency (uM) 0.0654778 uM; Potency 0.098 uM; AhR Potency (uM) 0.438128 uM
- PRNP (prion protein (Kanno blood group))
- CYP3A4 (cytochrome P450 family 3 subfamily A member 4): Potency 1.9953 uM
- AR (androgen receptor): Ratio Potency (uM) 39.3382 uM; Potency 39.3382 uM; Ratio Potency (uM) 46.2271 uM; Potency 48.9662 uM
- NR1H4 (nuclear receptor subfamily 1 group H member 4): Potency 27.5357 uM
- NR1I2 (nuclear receptor subfamily 1 group I member 2): Potency 1.7783 uM
- TDP1 (tyrosyl-DNA phosphodiesterase 1): Potency 6.5131 uM

Compound: COUMAPHOS
